Organism: Mus musculus
Source: MSigDB 2026.2.Mm, Mammalian Phenotype Ontology

Members (650):
1700016L21Rik, 2810408A11Rik, 9430015G10Rik, AA467197, Abcb1a, Abcg1, Abcg5, Abcg8, Ackr4, Acp2, Acsl3, Adam28, Adcyap1, Adrb3, Adrm1, Aff1, Agk, Agtpbp1, Akap9, Aldh1l2, Aldh2, Anpep, Ap1g1, Apbb1ip, Apoe,
Arb2a, Arhgap45, Arhgef1, Arhgef6, Arid5a, Arid5b, Arl4d, Arpc1b, Asah1, Asb7, Asxl1, Atad2b, Atf2, Atm, B2m, B4galnt3, B4galt3, Babam1, Bach2, Bahd1, Batf, Bbc3, Bcl10, Bcl11a, Bcl11b,
Bcl2, Bcl2l11, Bcl3, Bcl6, Bcl6b, Bclaf1, Bhlhe40, Bhlhe41, Blnk, Bmf, Bmi1, Brd2, Bsg, Btbd1, Btbd3, Btk, Btnl1, C3ar1, C9orf72, Cacnb4, Cadm1, Card11, Card14, Casp8, Cbfb,
Cblif, Ccdc88b, Ccl2, Ccl21a, Ccl5, Ccnd3, Ccr1, Ccr2, Ccr4, Ccr5, Ccr6, Ccr7, Ccr9, Cd19, Cd1d1, Cd22, Cd247, Cd27, Cd274, Cd28, Cd38, Cd3d, Cd3e, Cd3g, Cd4,
Cd40lg, Cd44, Cd48, Cd5, Cd59a, Cd5l, Cd69, Cd7, Cd70, Cd74, Cd79a, Cd79b, Cd83, Cd84, Cd8a, Cd8b1, Cdk6, Cdkn1a, Cdkn2a, Cfap119, Chd2, Chd7, Chi3l1, Ciita, Cimap2,
Cish, Clec4g, Clec4n, Clip2, Clock, Clpp, Cmtm4, Cog6, Col10a1, Col3a1, Col7a1, Colgalt2, Copa, Coro1a, Cox14, Cpap, Cpm, Crtam, Ctla4, Ctsd, Ctse, Ctsl, Cttnbp2, Cux1, Cxcl10,
Cxcl16, Cxcr2, Cxcr4, Cyld, Cyrib, Cytip, Dbn1, Dcaf12, Dcaf15, Dcaf5, Dck, Dclre1c, Dele1, Dgkz, Diaph1, Dicer1, Dll1, Dnajc11, Dnajc15, Dnajc3, Dnmt3b, Dock2, Dock8, Dph6, Dpp4,
Dsg3, Duoxa2, Dusp14, Dusp4, Dusp5, E2f1, E2f4, Ebag9, Ebf1, Ebi3, Elf4, Elk4, Elmo1, Entpd7, Epm2a, Esr1, Ets1, Ewsr1, Fam221a, Fam234b, Fam3a, Fas, Fbn1, Fbxo7, Fbxw16,
Fcrl2, Fgl1, Fnip1, Fos, Foxn1, Foxn4, Foxp2, Foxp3, Fyn, G6pc2, Gadd45b, Gadd45g, Gata3, Gimap1, Gimap5, Gimap6, Gk5, Gm5148, Gmds, Gpatch4, Gper1, Gpr15, Gpr174, Gpr18, Gpr83,
Grap, Grap2, Grk6, Gt(ROSA)26Sor, H2-Aa, H2-Ab1, H2-DMa, H2-K1, H2-M3, H2-Oa, Havcr1, Hax1, Hbs1l, Hcfc2, Hcn2, Hcst, Hells, Hhat, Hivep2, Hivep3, Hmgb1, Hmgn5, Hnrnpll, Hoxc13, Htra2,
Icos, Icosl, Id2, Id3, Ier3, Ifi44, Ifnar1, Ifng, Ifngr1, Ifngr2, Ighg2c, Ighm, Ikbkb, Ikzf1, Il10, Il13, Il13ra1, Il15, Il15ra, Il17a, Il17b, Il17c, Il17ra, Il17rb, Il1r2,
Il1rn, Il2, Il21, Il21r, Il23a, Il23r, Il25, Il27, Il2rb, Il2rg, Il36g, Il4, Il4ra, Il5ra, Il6, Il6st, Il7, Il7r, Il9r, Inpp5d, Irf1, Irf4, Irf5, Irf8, Itfg2,
Itgad, Itgal, Itgam, Itgb2, Itgb7, Itk, Itpkb, Jak3, Kdelr1, Kif15, Kitl, Klf13, Klhl6, Klk10, Klrc1, Kmt2e, Kras, Krt1, Krtap8-1, Lag3, Lair1, Lama2, Lat, Lbr, Lck,
Lcp2, Lep, Lepr, Lgals2, Lgals3, Lgals9, Lgr5, Lig4, Lmbr1l, Lrfn2, Lrrc8a, Ltbr, Ltn1, Ly75, Ly9, Lyg1, Lyst, Map3k14, Map4k3, Map4k5, Mapk8, Mapk9, Marchf6, Mark2, Mavs,
Mbd2, Mcl1, Mdm2, Mdm4, Mettl5, Mettl6, Mfng, Mgl2, Miga2, Mir155, Mmp19, Mmp20, Mmp9, Mospd2, Mpg, Mpp1, Mpzl2, Msi2, Msn, Mta1, Mtor, Myct1, Myd88, Nbn, Ncaph2,
Ncf2, Nckap1l, Ncoa3, Ncr1, Ndfip1, Ndst3, Nedd4, Nek8, Nfatc1, Nfatc2ip, Nfe2l2, Nfic, Nfil3, Nfkb1, Nfkb2, Nfkbia, Nfkbiz, Nhej1, Nkg7, Nkx2-3, Nlk, Nlrc5, Nlrp1a, Nlrp3, Nmt1,
Nod2, Npy1r, Nr3c1, Nrbp1, Nrde2, Nrip1, Nub1, Nudcd3, Nup210, Nup98, Nwd2, Nxn, Obox7, P2rx5, Pank2, Parl, Parp1, Pax1, Pax5, Paxx, Pbx1, Pclaf, Pcsk1, Pcsk9, Pdcd1,
Pdcd1lg2, Pdgfc, Pdgfra, Pdia6, Pepd, Pgap3, Phf20, Pi4ka, Pigr, Pik3c2a, Pik3cd, Pik3cg, Pik3r1, Pip4k2c, Pip4p1, Pitx3, Pla2g10, Pla2g2d, Pla2g6, Plag1, Plcg2, Pld4, Plpp6, Pnp, Polb,
Pole3, Polg, Ppm1d, Ppp3cb, Ppp5c, Prdm11, Prdx1, Prkab1, Prkcb, Prkch, Prkcq, Prkdc, Prmt3, Prr7, Prss50, Prss54, Prss57, Psmb10, Psmb11, Psmb9, Psme3, Pstpip1, Ptcra, Ptgdr, Ptger1,
Ptpn13, Ptpn2, Ptpn22, Ptpn6, Ptprb, Ptprc, Rac2, Rag1, Rag2, Rasa3, Rasal3, Rasgrp1, Rasgrp3, Rassf2, Rc3h1, Reg3g, Rel, Rela, Relb, Rftn1, Rfx5, Rgs3, Rhobtb1, Rhoh, Rinl,
Rnf8, Rorc, Rpl22, Rras, Rsad2, Runx1, Runx3, Ruvbl2, Rwdd1, Rxra, S1pr1, Samd3, Sash3, Satb1, Scarf1, Sema4a, Sema4d, Serf1, Serpina3g, Serpinb9, Sesn1, Sgpl1, Sgsm1, Sh2b3, Sh2d1a,
Sharpin, Shcbp1, Siglec1, Siglecg, Siglech, Sik3, Sirt1, Sirt6, Sit1, Sla, Slc1a5, Slc39a3, Slc6a4, Slco1a5, Slco4c1, Slfn2, Smad3, Smcr8, Sms, Snap25, Snrnp40, Socs1, Sox8, Sp3, Spata31f3,
Spi1, Spns2, Spred1, Spta1, St14, St8sia1, Stat1, Stat2, Stat4, Stat5a, Stat5b, Stat6, Stim1, Stk17b, Stk26, Stk4, Syk, Sytl1, Tap1, Tap2, Tapbp, Tarm1, Tbk1, Tbx21, Tcf12,
Tcf3, Tcf7, Tdp2, Tespa1, Tg, Tgfa, Tgfb1, Thbs1, Themis, Ticam1, Timmdc1, Tle4, Tlr7, Tmc6, Tmc8, Tmem126a, Tmem127, Tmem150b, Tmprss6, Tnf, Tnfaip3, Tnfrsf1a, Tnfrsf21, Tnfrsf9, Tnfsf12,
Tnfsf15, Tnip1, Tnk2, Tom1l2, Tox, Tox2, Tpp2, Tppp3, Traf2, Traf3, Traf3ip3, Traj18, Trex1, Trib2, Trim30a, Trp53bp1, Tslp, Ttll11, Twsg1, Txnip, Ubd, Ube3c, Unc13d, Unc93b1, Urah,
Usp12, Usp17lc, Usp42, Vav1, Vsig4, Vtcn1, Was, Wdr41, Wipf1, Xrcc5, Xrcc6, Zap70, Zbtb1, Zbtb16, Zbtb7b, Zc3h12c, Zc3h12d, Zc3h8, Zdhhc2, Zeb1, Zfp335, Zfp35, Zfp683, Zranb1, Zscan10

Gene list: MP_ABNORMAL_ALPHA_BETA_T_CELL_MORPHOLOGY
any structural anomaly of a T cell that expresses an alpha-beta T cell receptor complex
Exact source: MP:0012762
